Disease: infantile hypophosphatasia
Species: Mus musculus
Database: Alliance of Genome Resources disease annotations
Description: A hypophosphatasia that has material basis in homozygous or compound heterozygosity mutation in the gene encoding tissue-nonspecific alkaline phosphatase (ALPL) on chromosome 1p36.
Identifier: DOID:0110914
Synonyms: HOPS; HPPI; phosphoethanolaminuria
Parent terms: is a hypophosphatasia
Evidence codes: IEA electronic annotation; TAS traceable author statement

Associated genes (4):
- Akp3 (alkaline phosphatase 3, intestine, not Mn requiring): implicated via orthology, IEA based on PHO8 (Sce)
- Alpi (alkaline phosphatase, intestinal): implicated via orthology, IEA based on PHO8 (Sce)
- Alpl (alkaline phosphatase, liver/bone/kidney): implicated, TAS (Alpl<tm1Sor>) PMID:7550313; TAS (Alpl<tm1Jlm>) PMID:22991301; TAS (Alpl<tm1Jlm>) PMID:9056646 | implicated via orthology, IEA based on ALPL (Hsa), PHO8 (Sce)
- Alppl2 (alkaline phosphatase, placental-like 2): implicated via orthology, IEA based on PHO8 (Sce)
